Organism: Drosophila melanogaster
Source: Gene Ontology annotations
Aspect: biological process
Evidence codes: IBA biological aspect of ancestor; IDA direct assay; IEA electronic annotation

Genes annotated directly (3):
- APC4 (Anaphase Promoting Complex subunit 4): involved in, IBA; IEA
- Cul1 (Cullin 1): involved in, IDA PMID:23747190
- slmb (supernumerary limbs): involved in, IDA PMID:23747190

Genes annotated directly: involved in, IBA (4):
- mr (morula)
- ida (imaginal discs arrested)
- shtd (shattered)
- CG33981 (uncharacterized protein)

GO term: protein K11-linked ubiquitination
A protein ubiquitination process in which ubiquitin monomers are attached to a protein, and then ubiquitin polymers are formed by linkages between lysine residues at position 11 of the ubiquitin monomers. K11-linked polyubiquitination targets the substrate protein for degradation. The anaphase-promoting complex promotes the degradation of mitotic regulators by assembling K11-linked polyubiquitin chains.
Identifier: GO:0070979
Parent terms: is a protein polyubiquitination
